Cell type: Cancer cell, Adrenal gland, Neuroblastoma
Species: Homo sapiens
Database: CellMarker 2.0
Cell Ontology: CL:0001064
Papers: Single-nuclei transcriptomes from human adrenal gland reveal distinct cellular identities of low and high-risk neuroblastoma tumors. Nature communications 2021 (PMID 34493726)
Tissue: Adrenal gland
Condition: Neuroblastoma

Marker genes (1):
- NTRK3 (neurotrophic receptor tyrosine kinase 3): experiment (PMID 34493726)
